Organism: Homo sapiens
Source: miEAA, miRTarBase mature

microRNAs (21):
hsa-miR-107, hsa-miR-185-5p, hsa-miR-30a-5p, hsa-miR-3185, hsa-miR-3925-5p, hsa-miR-421, hsa-miR-4253, hsa-miR-4306, hsa-miR-4644, hsa-miR-4709-5p, hsa-miR-4761-3p, hsa-miR-4773, hsa-miR-505-3p, hsa-miR-5681a, hsa-miR-615-3p, hsa-miR-6731-5p, hsa-miR-6760-5p, hsa-miR-6862-5p, hsa-miR-7159-5p, hsa-miR-8060, hsa-miR-8085

microRNA set: TM9SF1
